Organism: Homo sapiens
Source: Human Phenotype Ontology gene annotations

Genes with this phenotype in their diseases (2):
- DNAAF2 (dynein axonemal assembly factor 2): primary ciliary dyskinesia 10 (OMIM:612518)
- NME8 (NME/NM23 family member 8): primary ciliary dyskinesia 6 (OMIM:610852)

Further genes annotated to more specific terms (25):
DNAH9, NME5, ARMC2, DNAAF3, ODAD1, RSPH9, CCDC40, DNAAF5, DNAL1, DNAI1, RSPH4A, DNAAF1, CCDC39, DNAH7, CFAP300, DNAJB13, ZMYND10, DNAAF19, ODAD3, SPAG1, DNAI2, DNAAF11, TTC12, RSPH3, CFAP298

Phenotype: Abnormal respiratory motile cilium morphology
Abnormal arrangement of the structures of the motile cilium.
Identifier: HP:0005938
Parent terms: is a Abnormal respiratory epithelium morphology
Child terms with annotated genes: Dynein arm defect of respiratory motile cilia (19); Abnormal axonemal organization of respiratory motile cilia (3); Abnormal central microtubular pair morphology of respiratory motile cilia (2); Absent central microtubular pair morphology of respiratory motile cilia (2); Absent respiratory ciliary axoneme radial spokes (1)
